Organism: Mus musculus
Source: Mouse Genome Informatics, Mammalian Phenotype annotations of single-gene genotypes

Genes whose perturbation gives this phenotype (1):
- Bhlha15 (basic helix-loop-helix family, member a15): Bhlha15<tm2(Kras)Skz>/Bhlha15<+> PMID:16397237

Phenotype: pancreatic acinar hyperplasia
increase in the number of normal cells in normal arrangement in the pancreatic acinus, typically resulting in increased size; in this context, normal cells are meant to include different cell types such as pancreatic acinar cells and pancreatic centro-acinar cells
Identifier: MP:0009155
Synonyms: hyperplastic pancreatic acinus
Parent terms: is a abnormal pancreatic acinus morphology
